# protein K69-linked ufmylation

Organism: Mus musculus
Source: Gene Ontology annotations
Aspect: biological process
Evidence codes: IEA electronic annotation; ISO sequence orthology; ISS sequence or structural similarity

A protein ufmylation process in which a polymer of the ubiquitin-like protein UFM1 is formed by linkages between lysine residues at position 69 of the UFM1 monomers, is added to a protein.

Genes annotated directly (1):
- Ufc1 (ubiquitin-fold modifier conjugating enzyme 1): involved in, IEA; ISO

Genes annotated directly: involved in, ISS; IEA; ISO (4):
- Ddrgk1 (DDRGK domain containing 1)
- Uba5 (ubiquitin-like modifier activating enzyme 5)
- Ufl1 (UFM1 specific ligase 1)
- Ufm1 (ubiquitin-fold modifier 1)

Identifier: GO:1990592
Parent terms: is a protein polyufmylation
